Dmc1 (DNA meiotic recombinase 1) (part 3 of 4)
Mus musculus, TFLink, small- and large-scale evidence

Targets, continued:
Mob4, Mocos, Mocs1, Mocs2, Mocs3, Mog, Mogat1, Mogs, Mok, Mon1a, Mon1b, Mon2, Morc1, Morc2a, Morc3, Morc4, Morf4l1, Morf4l2, Morn1, Morn2, Morn3, Morn4, Morn5, Mosmo, Mospd1,
Mospd3, Mov10, Mov10l1, Moxd1, Mpc1, Mpc2, Mpdu1, Mpdz, Mphosph10, Mphosph6, Mphosph8, Mphosph9, Mplkip, Mplkipl1, Mpnd, Mpo, Mpp1, Mpp4, Mpp7, Mpped1, Mpped2, Mprip, Mpv17, Mpv17l, Mpv17l2,
Mpz, Mpzl1, Mrap, Mras, Mrc2, Mre11a, Mreg, Mrfap1, Mrgbp, Mrgpra3, Mri1, Mrm1, Mrm3, Mrnip, Mro, Mroh1, Mroh2a, Mroh3, Mroh4, Mroh5, Mroh8, Mrpl1, Mrpl11, Mrpl12, Mrpl13,
Mrpl15, Mrpl16, Mrpl17, Mrpl18, Mrpl19, Mrpl2, Mrpl20, Mrpl21, Mrpl24, Mrpl30, Mrpl32, Mrpl33, Mrpl34, Mrpl35, Mrpl36, Mrpl37, Mrpl38, Mrpl39, Mrpl4, Mrpl40, Mrpl41, Mrpl43, Mrpl44, Mrpl45, Mrpl46,
Mrpl47, Mrpl48, Mrpl49, Mrpl50, Mrpl51, Mrpl52, Mrpl53, Mrpl55, Mrpl57, Mrpl9, Mrps10, Mrps11, Mrps12, Mrps14, Mrps15, Mrps16, Mrps17, Mrps18a, Mrps18b, Mrps18c, Mrps21, Mrps22, Mrps23, Mrps24, Mrps25,
Mrps26, Mrps27, Mrps28, Mrps30, Mrps31, Mrps33, Mrps34, Mrps35, Mrps5, Mrps6, Mrps7, Mrps9, Mrrf, Mrs2, Mrtfa, Mrtfb, Mrto4, Ms4a10, Ms4a13, Ms4a18, Ms4a19, Ms4a2, Ms4a6d, Msantd2, Msantd3,
Msgn1, Msh2, Msh3, Msh4, Msh5, Msh6, Msi2, Msl1, Msl2, Msl3, Msl3l2, Msmo1, Msn, Msrb1, Msrb2, Msrb3, Mst1r, Msto1, Mt-Cyb, Mt1, Mt2, Mta1, Mta2, Mta3, Mtarc2,
Mtbp, Mtch1, Mtch2, Mtcl1, Mtco2, Mtcp1, Mtdh, Mterf1a, Mterf1b, Mterf2, Mterf3, Mterf4, Mtf1, Mtf2, Mtfmt, Mtfp1, Mtfr1, Mtfr1l, Mtfr2, Mtg1, Mtg2, Mthfd1, Mthfd1l, Mthfd2, Mthfd2l,
Mthfr, Mthfsl, Mtif2, Mtif3, Mtln, Mtm1, Mtmr1, Mtmr10, Mtmr12, Mtmr14, Mtmr2, Mtmr3, Mtmr4, Mtmr6, Mtmr7, Mtmr9, Mtnap1, Mtnd1, Mtnd2, Mtnd3, Mtnd4, Mtnd4l, Mtnd5, Mtnd6, Mtnr1a,
Mtnr1b, Mto1, Mtor, Mtpap, Mtpn, Mtr, Mtres1, Mtrex, Mtrf1, Mtrf1l, Mtrr, Mtss1, Mtss2, Mttp, Mturn, Mtus1, Mtus2, Mtx1, Mtx2, Mtx3, Muc1, Muc17, Muc2, Muc3a, Muc5ac,
Mus81, Mutyh, Mvb12b, Mvd, Mxd1, Mxd3, Mxd4, Mxi1, Mxra8, Myb, Mybbp1a, Mybl2, Mybpc3, Myc, Mycbp, Mycbp2, Mycbpap, Mycl, Mycn, Myct1, Myd88, Mydgf, Myef2, Myf5, Myh10,
Myh11, Myl1, Myl12a, Myl12b, Myl3, Myl4, Myl9, Mylip, Mylk, Mylpf, Mymx, Mynn, Myo10, Myo15a, Myo15b, Myo18a, Myo19, Myo1a, Myo1b, Myo1c, Myo1d, Myo5a, Myo5b, Myo6, Myo7a,
Myo9a, Myo9b, Myocos, Myof, Myoz3, Myrf, Myrip, Mysm1, Myt1, Myt1l, Mzt1, Mzt2, N4bp1, N4bp2, N4bp2l2, N4bp3, Naa10, Naa11, Naa12, Naa15, Naa16, Naa20, Naa30, Naa35, Naa38,
Naa40, Naa50, Naa60, Naaladl1, Nab1, Nab2, Nabp1, Nabp2, Nacad, Nacc1, Nacc2, Nadk, Nadk2, Nae1, Naf1, Naga, Nagk, Naglu, Nagpa, Nags, Nalf1, Nalf2, Nampt, Nanos1, Nanos2,
Nanp, Nans, Nap1l1, Nap1l2, Nap1l3, Nap1l5, Napa, Napb, Napepld, Napg, Nars1, Nars2, Nasp, Nat10, Nat3, Nat8f1, Nat8l, Nat9, Natd1, Nav2, Nav3, Naxd, Naxe, Nbas, Nbdy,
Nbea, Nbeal1, Nbeal2, Nbn, Nbr1, Ncald, Ncam2, Ncapd2, Ncapg, Ncapg2, Ncaph, Ncaph2, Ncbp1, Ncbp2, Ncbp2as2, Ncbp3, Ncdn, Nceh1, Ncf2, Ncf4, Nck1, Nck2, Nckap1, Nckap5, Nckap5l,
Nckipsd, Ncln, Ncmap, Ncoa1, Ncoa2, Ncoa4, Ncoa5, Ncoa6, Ncoa7, Ncs1, Ncstn, Ndc1, Ndc80, Nde1, Ndel1, Ndfip1, Ndfip2, Ndnf, Ndor1, Ndrg1, Ndrg2, Ndrg3, Ndrg4, Ndst2, Ndst3,
Ndst4, Ndufa1, Ndufa10, Ndufa11, Ndufa12, Ndufa13, Ndufa2, Ndufa3, Ndufa5, Ndufa6, Ndufa7, Ndufa8, Ndufa9, Ndufab1, Ndufaf2, Ndufaf3, Ndufaf4, Ndufaf5, Ndufaf6, Ndufaf7, Ndufaf8, Ndufb10, Ndufb11, Ndufb11b, Ndufb2,
Ndufb3, Ndufb4, Ndufb5, Ndufb6, Ndufb7, Ndufb8, Ndufb9, Ndufc1, Ndufc2, Ndufs1, Ndufs2, Ndufs3, Ndufs4, Ndufs5, Ndufs6, Ndufs8, Ndufv1, Ndufv2, Ndufv3, Neb, Nebl, Necab1, Necap1, Necap2, Nectin1,
Nectin3, Nectin4, Nedd1, Nedd4, Nedd4l, Nedd8, Nedd9, Nefh, Nefm, Neil1, Neil2, Neil3, Nek1, Nek11, Nek2, Nek3, Nek4, Nek5, Nek6, Nek7, Nek8, Nelfa, Nelfb, Nelfcd, Nelfe,
Nell1, Nemf, Nemp1, Nemp2, Nes, Net1, Neu1, Neu3, Neurl1a, Neurl1b, Neurl2, Neurl3, Neurl4, Nexmif, Nexn, Nf1, Nf2, Nfasc, Nfat5, Nfatc2ip, Nfatc3, Nfatc4, Nfe2l1, Nfe2l2, Nfia,
Nfib, Nfic, Nfix, Nfkb1, Nfkb2, Nfkbia, Nfkbib, Nfkbiz, Nfrkb, Nfs1, Nfu1, Nfx1, Nfxl1, Nfya, Nfyb, Nfyc, Ngdn, Ngly1, Ngrn, Nhej1, Nherf2, Nhlrc1, Nhlrc2, Nhlrc3, Nhp2,
Nhs, Nhsl1, Niban1, Niban2, Niban3, Nicn1, Nicol1, Nid2, Nif3l1, Nifk, Nim1k, Ninj1, Ninl, Nip7, Nipa1, Nipa2, Nipal1, Nipal2, Nipal3, Nipbl, Nipsnap1, Nipsnap2, Nipsnap3a, Nipsnap3b, Nisch,
Nit1, Nit2, Nkain3, Nkap, Nkapd1, Nkapl, Nkd1, Nkiras1, Nkiras2, Nkrf, Nktr, Nkx1-1, Nkx1-2, Nkx2-1, Nkx2-2, Nkx2-9, Nkx6-1, Nkx6-2, Nle1, Nlgn1, Nlgn2, Nlk, Nln, Nlrc3, Nlrp1a,
Nlrp3, Nlrp4c, Nlrp4f, Nlrx1, Nmbr, Nmd3, Nme1, Nme2, Nme3, Nme4, Nme6, Nme7, Nme8, Nme9, Nmi, Nmnat1, Nmnat2, Nmral1, Nmrk1, Nmt2, Nmu, Nnat, Nnt, Noa1, Noazfp,
Nob1, Nobox, Noc2l, Noc3l, Noc4l, Noct, Nod1, Nog, Nol10, Nol11, Nol4, Nol4l, Nol6, Nol7, Nol8, Nol9, Nolc1, Nom1, Nomo1, Nono, Nop10, Nop14, Nop16, Nop2, Nop53,
Nop56, Nop58, Nop9, Nopchap1, Nos1, Nos1ap, Notch1, Notch4, Noto, Notum, Nova1, Nox4, Noxa1, Noxo1, Npas1, Npas2, Npas4, Npat, Npc1, Npc2, Npepl1, Npepps, Npffr2, Nphp1, Nphp3,
Nphp4, Npl, Nploc4, Npm1, Npm3, Npnt, Npr1, Npr2, Npr3, Nprl3, Nptn, Nptx1, Nptx2, Npy1r, Npy2r, Npy5r, Nr1d2, Nr1h3, Nr1h4, Nr2c1, Nr2c2, Nr2e1, Nr2e3, Nr2f1, Nr2f2,
Nr2f6, Nr3c2, Nr4a1, Nr4a2, Nr4a3, Nr5a1, Nr6a1, Nradd, Nrap, Nrarp, Nras, Nrbf2, Nrbp1, Nrbp2, Nrdc, Nrep, Nrf1, Nrg1, Nrg3, Nrg4, Nrip1, Nrip3, Nrk, Nrm, Nrn1,
Nrp2, Nrros, Nrsn1, Nrxn1, Nrxn2, Nrxn3, Nsa2, Nsd2, Nsd3, Nsdhl, Nsf, Nsfl1c, Nsg1, Nsg2, Nsl1, Nsmaf, Nsmce1, Nsmce2, Nsmce3, Nsmf, Nsrp1, Nsun2, Nsun3, Nsun4, Nsun5,
Nsun6, Nsun7, Nt5c, Nt5c1a, Nt5c2, Nt5c3, Nt5c3b, Nt5dc1, Nt5dc3, Nt5e, Nt5el, Nt5m, Ntan1, Ntaq1, Ntf5, Ntm, Ntmt1, Ntn3, Ntn4, Ntng1, Ntng2, Ntpcr, Ntrk1, Ntrk3, Nuak1,
Nuak2, Nub1, Nubp1, Nubp2, Nubpl, Nucb1, Nucks1, Nucleolin, Nudc, Nudcd1, Nudcd2, Nudcd3, Nudt1, Nudt12, Nudt13, Nudt14, Nudt16, Nudt18, Nudt19, Nudt2, Nudt21, Nudt3, Nudt4, Nudt5, Nudt6,
Nudt7, Nudt8, Nudt9, Nuf2, Nufip1, Nufip2, Numa1, Numb, Numbl, Nup107, Nup133, Nup153, Nup155, Nup160, Nup188, Nup205, Nup210, Nup210l, Nup214, Nup35, Nup37, Nup42, Nup50, Nup50l, Nup54,
Nup58, Nup62cl, Nup88, Nup93, Nupr2, Nus1, Nusap1, Nutf2, Nvl, Nxf1, Nxf2, Nxf3, Nxf7, Nxn, Nxpe2, Nxpe3, Nxpe4, Nxph1, Nxt1, Nxt2, Nyap1, Nyap2, Oaf, Oard1, Oas3,
Oasl2, Oat, Oaz1, Oaz2, Oaz3, Obi1, Obscn, Oca2, Ocel1, Ociad1, Ocln, Ocrl, Odad1, Odad3, Odc1, Odf2, Odf2l, Odr4, Ofd1, Oga, Ogdh, Ogdhl, Ogfod1, Ogfod2, Ogfrl1,
Ogg1, Ogt, Oip5, Ola1, Olfm2, Olfm3, Olfml3, Olig2, Oma1, Onecut1, Onecut2, Opa1, Opa3, Opcml, Ophn1, Opn3, Oprd1, Oprm1, Optc, Optn, Or10ak9, Or10al4, Or10g7, Or10g9, Or10h28,
Or11m3, Or12d17, Or13a20, Or13c7, Or13d1, Or14j9, Or1aa2, Or1e1c, Or1n1, Or1n1b, Or2ad1, Or2c1, Or2j6, Or2m13, Or2t29, Or2t45, Or2y16, Or2y1e, Or4a47, Or4a70, Or4a77, Or4a81, Or4c102, Or4d1, Or4f14,
Or4f54, Or4f56, Or4k5, Or4k52, Or4p20, Or4p22, Or51ah3, Or51b6b, Or51f1d, Or51f1e, Or52b2, Or52d3, Or52e2, Or52n2, Or52z12, Or5ac15, Or5ac21, Or5ak22, Or5b102, Or5b95, Or5d39, Or5d46, Or5k3, Or5m8, Or5o1,
Or5p50, Or5p51, Or5p59, Or5p81, Or5w13, Or6ae1, Or6c211, Or6c213, Or6c35, Or6c75, Or6d12, Or6d14, Or6s1, Or7r1, Or8a1b, Or8b12, Or8h8, Or8h9, Or8k1, Or8k18, Or8k20, Or8k21, Or8k3, Or8s16, Or8s5,
Or8s8, Or8u9, Or8w1, Or9k7, Or9m1, Or9s13, Or9s15, Orai1, Orai2, Orai3, Orc1, Orc2, Orc3, Orc4, Orc5, Orc6, Orm3, Ormdl1, Ormdl2, Ormdl3, Os9, Osbp, Osbp2, Osbpl10, Osbpl11,
Osbpl1a, Osbpl2, Osbpl3, Osbpl8, Osbpl9, Oscar, Oscp1, Oser1, Osgep, Osgepl1, Osgin2, Osmr, Osr2, Ost4, Ostc, Ostf1, Ostm1, Ostn, Otc, Otol1, Otub1, Otub2, Otud1, Otud4, Otud5,
Otud6a, Otud6b, Otud7b, Otulin, Otulinl, Otx1, Ovca2, Ovol1, Ovol2, Ovol3, Oxa1l, Oxct1, Oxgr1, Oxld1, Oxnad1, Oxr1, Oxsm, Oxsr1, Oxtr, P2rx2, P2rx3, P2rx4, P2rx6, P2ry12, P2ry14,
P3h1, P3h2, P4ha1, P4ha2, P4ha3, P4hb, P4htm, Pabir1, Pabir2, Pabpc1, Pabpc1l, Pabpc4, Pabpc4l, Pabpn1, Pacrg, Pacrgl, Pacs1, Pacsin3, Padi1, Padi6, Paf1, Pafah1b1, Pafah1b2, Pafah1b3, Pafah2,
Pag1, Pagr1a, Pagr1b, Paics, Paip1, Paip2b, Pak1ip1, Pak2, Pak3, Pak4, Pak6, Pakap, Palb2, Pald1, Palld, Pals1, Pals2, Pam, Pam16, Pamr1, Pan3, Pank1, Pank2, Pank3, Pank4,
Panx2, Panx3, Paox, Papln, Papola, Papolb, Papolg, Papss1, Paqr3, Paqr9, Pard3, Pard3b, Pard6a, Pard6b, Pard6g, Parg, Park7, Parl, Parn, Parp11, Parp12, Parp14, Parp2, Parp3, Parp4,
Parp6, Parp8, Parp9, Parpbp, Pars2, Parva, Pasd1, Pask, Pate2, Pate5, Patj, Patl1, Patl2, Patz1, Pawr, Pax1, Pax3, Pax5, Pax6, Pax9, Paxbp1, Paxip1, Pbdc1, Pbk, Pbld1,
Pbld2, Pbp2, Pbrm1, Pbx1, Pbx2, Pbx3, Pbx4, Pcare, Pcbd2, Pcbp1, Pcbp2, Pcbp3, Pcbp4, Pcca, Pccb, Pcdh1, Pcdh10, Pcdh12, Pcdh15, Pcdh17, Pcdh19, Pcdh7, Pcdh8, Pcdh9, Pcdhb11,
Pcdhb12, Pcdhgc3, Pced1a, Pced1b, Pcf11, Pcgf1, Pcgf2, Pcgf3, Pcgf5, Pcgf6, Pcid2, Pcif1, Pclaf, Pclo, Pcm1, Pcmt1, Pcmtd1, Pcna, Pcnp, Pcnt, Pcnx1, Pcnx3, Pcnx4, Pcolce, Pcsk1,
Pcsk1n, Pcsk2, Pcsk4, Pcsk5, Pcsk7, Pcx, Pcyox1, Pcyox1l, Pcyt1a, Pcyt1b, Pcyt2, Pdap1, Pdcd10, Pdcd11, Pdcd2, Pdcd2l, Pdcd4, Pdcd5, Pdcd6, Pdcd6ip, Pdcd7, Pdcl, Pdcl2, Pdcl3, Pde10a,
Pde11a, Pde12, Pde1a, Pde1c, Pde3b, Pde4a, Pde4b, Pde4c, Pde4d, Pde4dip, Pde5a, Pde6d, Pde7a, Pde7b, Pde8a, Pde8b, Pde9a, Pdf, Pdgfa, Pdgfc, Pdgfra, Pdgfrl, Pdha1, Pdha2, Pdhx,
Pdia3, Pdia4, Pdia5, Pdia6, Pdik1l, Pdk1, Pdk2, Pdk3, Pdk4, Pdlim1, Pdlim2, Pdlim5, Pdlim7, Pdp1, Pdpk1, Pdpr, Pdrg1, Pds5a, Pds5b, Pdss1, Pdss2, Pdxdc1, Pdxp, Pdyn, Pdzd11,
Pdzd2, Pdzd7, Pdzd8, Pdzk1ip1, Pdzrn3, Pdzrn4, Pea15a, Peak1, Pear1, Pebp1, Pecam1, Pecr, Peds1, Peg10, Peg3, Peli1, Peli2, Peli3, Pelo, Pelp1, Pemt, Penk, Pepd, Per1, Per2,
Per3, Perm1, Perp, Pes1, Pet100, Pet117, Pex1, Pex10, Pex11a, Pex11b, Pex11g, Pex12, Pex13, Pex14, Pex16, Pex19, Pex26, Pex3, Pex5, Pex5l, Pex7, Pf4, Pfas, Pfdn1, Pfdn2,
Pfdn4, Pfdn5, Pfdn6, Pfkfb1, Pfkfb2, Pfkfb3, Pfkfb4, Pfkm, Pfkp, Pfn1, Pfn2, Pfn4, Pgam1, Pgam5, Pgap1, Pgap2, Pgap3, Pgap4, Pgap6, Pgbd1, Pgd, Pgf, Pgghg, Pggt1b, Pgk1,
Pgls, Pgm1, Pgm2, Pgm2l1, Pgm3, Pgm5, Pgp, Pgpep1l, Pgr15l, Pgrmc1, Pgrmc2, Pgs1, Phactr1, Phactr2, Phactr3, Phactr4, Phax, Phb1, Phb2, Phc2, Phc3, Pheta1, Pheta2, Phex, Phf10,
Phf12, Phf13, Phf14, Phf19, Phf20, Phf20l1, Phf21a, Phf21b, Phf23, Phf24, Phf3, Phf5a, Phf6, Phf7, Phf8, Phip, Phka1, Phka2, Phkb, Phkg1, Phkg2, Phlda1, Phlda3, Phldb1, Phldb2,
Phlpp1, Phlpp2, Phospho1, Phospho2, Phpt1, Phrf1, Phtf1, Phtf2, Phyh, Phyhd1, Phyhipl, Phykpl, Pi4k2a, Pi4ka, Pi4kb, Pias2, Pias3, Pias4, Pibf1, Picalm, Pid1, Pidd1, Pierce2, Piezo2, Piga,
Pigb, Pigc, Pigf, Pigg, Pigh, Pigk, Pigl, Pigm, Pign, Pigo, Pigp, Pigs, Pigt, Pigu, Pigv, Pigw, Pigx, Pigyl, Pih1d1, Pih1d2, Pik3c2a, Pik3c2b, Pik3c2g, Pik3c3, Pik3ca,
Pik3cb, Pik3cd, Pik3cg, Pik3ip1, Pik3r1, Pik3r2, Pik3r3, Pik3r4, Pik3r5, Pikfyve, Pim2, Pim3, Pin1, Pin4, Pink1, Pinlyp, Pinx1, Pip4k2a, Pip4k2b, Pip4k2c, Pip4p1, Pip4p2, Pip5k1a, Pir, Pisd,
Pithd1, Pitpna, Pitpnb, Pitpnc1, Pitpnm1, Pitpnm2, Pitrm1, Pitx2, Pitx3, Piwil1, Piwil2, Piwil4, Pja1, Pja2, Pjvk, Pkd1l1, Pkd1l2, Pkd1l3, Pkd2, Pkd2l2, Pkdcc, Pkdrej, Pkhd1l1, Pkia, Pkib,
Pkig, Pkm, Pkn1, Pkn2, Pkn3, Pknox1, Pknox2, Pkp2, Pkp3, Pkp4, Pla2g10, Pla2g12a, Pla2g12b, Pla2g2c, Pla2g3, Pla2g4e, Pla2g5, Pla2g6, Pla2g7, Pla2r1, Plaa, Plac8, Plag1, Plagl1, Plagl2,
Plat, Plau, Plbd1, Plbd2, Plcb2, Plcb3, Plcb4, Plcd3, Plce1, Plcg1, Plch2, Plcl1, Plcl2, Plcxd2, Pld1, Pld2, Pld3, Pld5, Plec, Plek, Plek2, Plekha1, Plekha2, Plekha3, Plekha4,
Plekha5, Plekha7, Plekha8, Plekhb1, Plekhb2, Plekhd1, Plekhf1, Plekhf2, Plekhg1, Plekhg2, Plekhg3, Plekhg4, Plekhg5, Plekhh1, Plekhj1, Plekhm1, Plekhm2, Plekhm3, Plekho2, Plgrkt, Plin1, Plin2, Plin3, Plin5, Plk1,
Plk3, Plk4, Pllp, Plod2, Plod3, Plp2, Plpbp, Plpp1, Plpp4, Plpp5, Plpp6, Plppr1, Plppr2, Plppr3, Plppr4, Plrg1, Pls1, Pls3, Plscr1, Plscr3, Plscr4, Pltp, Plxdc2, Plxna3, Plxna4,
Plxnb1, Plxnc1, Plxnd1, Pmaip1, Pmf1, Pmm1, Pmm2, Pmpca, Pmpcb, Pms1, Pms2, Pnisr, Pnkd, Pnkp, Pnldc1, Pnliprp2, Pnn, Pno1, Pnp, Pnpla1, Pnpla2, Pnpla6, Pnpla7, Pnpla8, Pnpo,
Pnpt1, Pnrc1, Pnrc2, Poc1a, Poc1b, Poc5, Podn, Podxl, Podxl2, Pofut1, Pofut2, Pofut4, Pogk, Poglut1, Poglut2, Poglut3, Pogz, Pola1, Pola2, Polb, Pold1, Pold2, Pold3, Poldip2, Poldip3,
Pole, Pole2, Pole3, Pole4, Polg, Polg2, Polh, Poli, Polk, Poll, Polm, Poln, Polq, Polr1a, Polr1b, Polr1c, Polr1d, Polr1e, Polr1f, Polr1g, Polr1h, Polr1has, Polr2a, Polr2b, Polr2c,
Polr2d, Polr2f, Polr2g, Polr2h, Polr2i, Polr2j, Polr2k, Polr2l, Polr2m, Polr3a, Polr3b, Polr3c, Polr3d, Polr3e, Polr3f, Polr3g, Polr3gl, Polr3h, Pom121, Pomc, Pomgnt1, Pomk, Pomp, Pomt1, Pomt2,
Pon2, Pop1, Pop4, Pop5, Pop7, Popdc1, Por, Pot1a, Pot1b, Pou1f1, Pou2af1, Pou2af3, Pou2f1, Pou3f3, Pou4f1, Pou4f2, Pou6f1, Pou6f2, Ppa1, Ppa2, Ppan, Ppara, Ppard, Ppat, Ppcs,
Ppfia1, Ppfia2, Ppfibp1, Ppfibp2, Pphln1, Ppia, Ppib, Ppid, Ppie, Ppif, Ppig, Ppih, Ppil1, Ppil3, Ppil4, Ppil6, Ppip5k1, Ppip5k2, Ppl, Ppm1a, Ppm1b, Ppm1d, Ppm1e, Ppm1g, Ppm1h,
Ppm1k, Ppm1l, Ppm1m, Ppme1, Ppox, Ppp1ca, Ppp1cb, Ppp1cc, Ppp1r10, Ppp1r11, Ppp1r12a, Ppp1r12b, Ppp1r12c, Ppp1r13b, Ppp1r13l, Ppp1r14a, Ppp1r14b, Ppp1r14bl, Ppp1r15a, Ppp1r15b, Ppp1r16a, Ppp1r16b, Ppp1r18, Ppp1r1c, Ppp1r2,
Ppp1r21, Ppp1r26, Ppp1r35, Ppp1r36, Ppp1r3a, Ppp1r3c, Ppp1r3e, Ppp1r3f, Ppp1r42, Ppp1r7, Ppp1r8, Ppp1r9a, Ppp1r9b, Ppp2ca, Ppp2cb, Ppp2r1a, Ppp2r1b, Ppp2r2a, Ppp2r2b, Ppp2r2d, Ppp2r3a, Ppp2r3c, Ppp2r5a, Ppp2r5b, Ppp2r5d,
Ppp2r5e, Ppp3ca, Ppp3cb, Ppp3cc, Ppp3r1, Ppp3r2, Ppp4c, Ppp4r1, Ppp4r2, Ppp4r3a, Ppp4r3b, Ppp4r4, Ppp5c, Ppp6c, Ppp6r1, Ppp6r3, Pprc1, Ppt1, Ppt2, Pptc7, Ppwd1, Pqbp1, Pradc1, Pramel1, Pramel12,
Pramex1, Prc1, Prcc, Prcp, Prdm1, Prdm10, Prdm11, Prdm14, Prdm2, Prdm4, Prdm5, Prdm6, Prdm8, Prdm9, Prdx1, Prdx2, Prdx4, Prdx5, Prdx6, Preb, Prelid1, Prelid3a, Prelid3b, Prelp, Prep,
Prepl, Prex1, Prex2, Prg2, Prickle1, Prickle2, Prickle3, Prickle4, Prim2, Primpol, Prkaa1, Prkaa2, Prkab1, Prkab2, Prkaca, Prkacb, Prkag1, Prkag2, Prkar1a, Prkar1b, Prkar2a, Prkar2b, Prkca, Prkcb, Prkcd,
Prkce, Prkch, Prkci, Prkcsh, Prkcz, Prkd2, Prkd3, Prkdc, Prkg1, Prkn, Prkra, Prkrip1, Prkx, Prl2a1, Prlr, Prm2, Prm3, Prmt3, Prmt5, Prmt6, Prmt7, Prmt9, Prn, Prnp, Proc,
Proca1, Procr, Prokr1, Prom1, Prorp, Prorsd1, Pros1, Proser1, Proser2, Proser3, Prox1, Prox2, Prpf18, Prpf19, Prpf3, Prpf31, Prpf38a, Prpf38b, Prpf39, Prpf4, Prpf40a, Prpf40b, Prpf4b, Prpf8, Prps1,
Prps1l1, Prps1l3, Prpsap1, Prpsap2, Prr11, Prr13, Prr14, Prr14l, Prr16, Prr18, Prr19, Prr23a1, Prr23a2, Prr23a3, Prr3, Prr7, Prrc1, Prrc2a, Prrc2c, Prrg4, Prrt1b, Prrt2, Prrx1, Prss12, Prss16,
Prss30, Prss32, Prss35, Prss36, Prss38, Prss3l, Prss40, Prss41, Prss42, Prss44, Prss46, Prss48, Prss50, Prss52, Prss54, Prss8, Prtn3, Prune1, Prx, Prxl2a, Prxl2c, Psat1, Psd3, Psd4, Psen1,
Psen2, Psg17, Psg25, Psip1, Psma1, Psma2, Psma3, Psma4, Psma5, Psma6, Psma7, Psma8, Psmb1, Psmb2, Psmb3, Psmb4, Psmb5, Psmb6, Psmb7, Psmc1, Psmc2, Psmc3, Psmc3ip, Psmc4, Psmc5,
Psmc6, Psmd1, Psmd10, Psmd11, Psmd12, Psmd13, Psmd14, Psmd2, Psmd4, Psmd5, Psmd6, Psmd7, Psmd8, Psmd9, Psme1, Psme2, Psme3, Psme3ip1, Psme4, Psmf1, Psmg1, Psmg2, Psmg3, Psmg4, Psors1c2,
Pspc1, Psph, Psrc1, Pstk, Pstpip1, Ptafr, Ptbp1, Ptbp2, Ptbp3, Ptcd1, Ptcd2, Ptcd3, Ptch1, Ptch2, Ptchd4, Ptdss1, Ptdss2, Pten, Ptgdr, Ptger3, Ptger4, Ptges, Ptges2, Ptges3, Ptges3l,
Ptgfrn, Ptgr1, Ptgr2, Ptgr3, Ptgs2, Pth1r, Pth2r, Ptk2, Ptma, Ptms, Ptov1, Ptp4a1, Ptp4a2, Ptpa, Ptpdc1, Ptpn1, Ptpn11, Ptpn12, Ptpn13, Ptpn18, Ptpn2, Ptpn20, Ptpn21, Ptpn22, Ptpn23,
Ptpn3, Ptpn4, Ptpn9, Ptpra, Ptprc, Ptprd, Ptprf, Ptprk, Ptprm, Ptprn, Ptprn2, Ptpro, Ptprr, Ptprs, Ptpru, Ptprz1, Ptrh1, Ptrh2, Ptrhd1, Pts, Pttg1, Pttg1ip, Pudp, Puf60, Pum1,
Pum2, Pum3, Pura, Purb, Purg, Pus1, Pus10, Pus3, Pus7, Pus7l, Pusl1, Pvr, Pwp1, Pwp2, Pwwp2a, Pwwp3b, Pxdc1, Pxdn, Pxmp2, Pxmp4, Pxn, Pxt1, Pxylp1, Pycr1, Pycr2,
Pygb, Pygo2, Pym1, Pyroxd1, Pyroxd2, Pyurf, Qars1, Qdpr, Qki, Qng1, Qpctl, Qrich1, Qrich2, Qrsl1, Qser1, Qsox1, Qsox2, Qtman, Qtrt1, Qtrt2, R3hcc1l, R3hdm1, R3hdm2, Rab10, Rab11a,
Rab11fip1, Rab11fip2, Rab11fip3, Rab11fip5, Rab12, Rab13, Rab14, Rab15, Rab18, Rab1a, Rab1b, Rab21, Rab22a, Rab23, Rab25, Rab26, Rab27b, Rab28, Rab29, Rab2a, Rab2b, Rab30, Rab32, Rab33a, Rab33b,
Rab36, Rab37, Rab38, Rab39a, Rab39b, Rab3a, Rab3b, Rab3c, Rab3d, Rab3gap1, Rab3gap2, Rab3il1, Rab3ip, Rab40c, Rab43, Rab4a, Rab4b, Rab5a, Rab5c, Rab5if, Rab6a, Rab7, Rab8a, Rab9, Rabep1,
Rabep2, Rabepk, Rabgap1, Rabgap1l, Rabgef1, Rabggta, Rabggtb, Rabif, Rabl2, Rabl3, Rabl6, Rac1, Rac3, Racgap1, Rack1, Rad1, Rad17, Rad18, Rad21, Rad21l, Rad23a, Rad23b, Rad50, Rad51, Rad51ap1,
Rad51ap2, Rad51b, Rad51c, Rad52, Rad54b, Rad54l, Rad54l2, Rad9a, Rad9b, Radil, Radx, Rae1, Raet1e, Raf1, Rai1, Rai14, Rai2, Rala, Ralbp1, Ralgapa1, Ralgapa2, Ralgapb, Ralgds, Ralgps2, Raly,
Ramac, Ramacl, Ramp2, Ramp3, Ran, Ranbp1, Ranbp10, Ranbp17, Ranbp2, Ranbp3, Ranbp3l, Ranbp6, Ranbp9, Rangap1, Rangrf, Rap1a, Rap1b, Rap1gap, Rap1gap2, Rap1gds1, Rap2a, Rap2c, Rapgef1, Rapgef2, Rapgef4,
Rapgef6, Rapgefl1, Raph1, Rapsn, Rara, Rarb, Rarg, Rarres1, Rars1, Rars2, Rasa1, Rasa2, Rasa3, Rasa4, Rasal1, Rasal2, Rasd2, Rasef, Rasgef1a, Rasgef1b, Rasgrf1, Rasgrf2, Rasgrp2, Rasl10a, Rasl10b,
Rasl11b, Rassf1, Rassf2, Rassf3, Rassf4, Rassf5, Rassf6, Rassf7, Rassf8, Raver1, Raver2, Rb1, Rb1cc1, Rbak, Rbbp4, Rbbp5, Rbbp6, Rbbp7, Rbbp8, Rbbp9, Rbck1, Rbfa, Rbfox1, Rbfox2, Rbfox3,
Rbis, Rbks, Rbl1, Rbl2, Rbm10, Rbm11, Rbm12, Rbm12b1, Rbm12b2, Rbm14, Rbm15, Rbm15b, Rbm17, Rbm18, Rbm19, Rbm20, Rbm22, Rbm25, Rbm26, Rbm27, Rbm3, Rbm33, Rbm34, Rbm38, Rbm39,
Rbm4, Rbm41, Rbm43, Rbm44, Rbm46, Rbm47, Rbm48, Rbm4b, Rbm5, Rbm6, Rbm7, Rbm8a, Rbm8a2, Rbms1, Rbms3, Rbmx, Rbmx2, Rbmxl1, Rbmxl2, Rbp1, Rbpj, Rbpjl, Rbpms, Rbpms2, Rbsn,
Rbx1, Rc3h1, Rc3h2, Rcan1, Rcan2, Rcbtb1, Rcbtb2, Rcc1, Rcc1l, Rccd1, Rce1, Rchy1, Rcl1, Rcn1, Rcn2, Rcor1, Rcor3, Rcsd1, Rdh10, Rdh11, Rdh13, Rdh14, Rdm1, Rdx, Rec114,
Rec8, Reck, Recql, Recql4, Recql5, Reep2, Reep3, Reep4, Reep5, Reep6, Reg4, Rela, Relb, Relch, Rell1, Rell2, Reln, Relt, Reps1, Reps2, Rer1, Rere, Rerg, Rest, Retreg1,
Retreg2, Retreg3, Rev1, Rev3l, Rex1bd, Rexo1, Rexo2, Rexo4, Rexo5, Rfc1, Rfc2, Rfc4, Rfc5, Rfesd, Rffl, Rfk, Rfng, Rfpl4, Rft1, Rftn1, Rftn2, Rfwd3, Rfx1, Rfx2, Rfx3,
Rfx5, Rfx6, Rfx7, Rfx8, Rfxank, Rfxap, Rgcc, Rgl1, Rgl2, Rgl3, Rgma, Rgp1, Rgs10, Rgs12, Rgs14, Rgs18, Rgs19, Rgs2, Rgs20, Rgs22, Rgs3, Rgs6, Rgs7, Rgs7bp, Rgs8,
Rgs9, Rgsl1, Rhag, Rhbdd1, Rhbdd2, Rhbdd3, Rhbdf1, Rhbdl1, Rhbdl3, Rhcg, Rhd, Rheb, Rhebl1, Rhno1, Rhoa, Rhob, Rhobtb1, Rhobtb2, Rhobtb3, Rhoc, Rhod, Rhof, Rhog, Rhoh, Rhoj,
Rhoq, Rhot1, Rhox10, Rhox11, Rhox13, Rhox7a, Rhpn2, Ribc1, Ribc2, Ric1, Ric3, Ric8a, Ric8b, Rictor, Rida, Rif1, Rigi, Rilp, Rimkla, Rimklb, Rims1, Rims2, Rims3, Rin3, Ring1,
Rint1, Riok1, Riok2, Riok3, Riox2, Ripk1, Ripk2, Ripk4, Ripor1, Ripor2, Ripply2, Ripply3, Rita1, Rlf, Rlim, Rln1, Rmc1, Rmdn1, Rmdn2, Rmdn3, Rmi1, Rmi2, Rmnd1, Rmnd5a, Rmp64,
Rnase13, Rnase4, Rnaseh1, Rnaseh2a, Rnaseh2b, Rnaseh2c, Rnasek, Rnd1, Rnf10, Rnf103, Rnf11, Rnf111, Rnf113a1, Rnf113a2, Rnf114, Rnf115, Rnf121, Rnf122, Rnf123, Rnf125, Rnf126, Rnf128, Rnf13, Rnf130, Rnf135,
Rnf138, Rnf138rt1, Rnf139, Rnf14, Rnf141, Rnf144a, Rnf145, Rnf146, Rnf149, Rnf151, Rnf152, Rnf157, Rnf166, Rnf167, Rnf169, Rnf17, Rnf170, Rnf181, Rnf182, Rnf185, Rnf187, Rnf19a, Rnf19b, Rnf2, Rnf20,
Rnf207, Rnf212, Rnf213, Rnf214, Rnf215, Rnf216, Rnf217, Rnf220, Rnf24, Rnf25, Rnf26, Rnf26rt, Rnf31, Rnf32, Rnf34, Rnf38, Rnf4, Rnf40, Rnf41, Rnf43, Rnf44, Rnf5, Rnf6, Rnf7, Rnf7l,
Rnf8, Rnft1, Rnft2, Rngtt, Rnh1, Rnls, Rnmt, Rnpc3, Rnps1, Ro60, Robo1, Robo2, Robo3, Rock1, Rock2, Rogdi, Rom1, Romo1, Ropn1l, Ror1, Rora, Rorb, Rorc, Rp2, RP23-233O1.1,
Rp9, Rpa1, Rpa3, Rpain, Rpap1, Rpap2, Rpe, Rpf1, Rpf2, Rpgr, Rpgrip1, Rpgrip1l, Rph3al, Rpia, Rpl10, Rpl10a, Rpl10l, Rpl11, Rpl12, Rpl13, Rpl13a, Rpl14, Rpl15, Rpl17, Rpl18,
Rpl18a, Rpl19, Rpl21, Rpl22, Rpl22l1, Rpl23, Rpl24, Rpl26, Rpl27, Rpl27a, Rpl27rt, Rpl28, Rpl29, Rpl3, Rpl30, Rpl31, Rpl34, Rpl35, Rpl35a, Rpl36a, Rpl37, Rpl37a, Rpl38, Rpl39, Rpl39l,
Rpl4, Rpl41, Rpl5, Rpl6, Rpl7, Rpl7a, Rpl7l1, Rpl8, Rpl9, Rplp0, Rplp1, Rplp2, Rpn1, Rpn2, Rpp14, Rpp21, Rpp25l, Rpp30, Rpp38, Rprd1a, Rprd1b, Rprd2, Rps10, Rps11, Rps13,
Rps14, Rps15a, Rps16, Rps17, Rps18, Rps19, Rps19bp1, Rps2, Rps20, Rps21, Rps23, Rps24, Rps25, Rps27, Rps27a, Rps27l, Rps28, Rps29, Rps3a1, Rps4x, Rps5, Rps6, Rps6ka1, Rps6ka2, Rps6ka3,
Rps6ka5, Rps6ka6, Rps6kb1, Rps6kc1, Rps7, Rps8, Rps9, Rptor, Rpusd2, Rpusd3, Rpusd4, Rraga, Rragb, Rragc, Rragd, Rras, Rras2, Rreb1, Rrh, Rrm1, Rrm2, Rrm2b, Rrn3, Rrp1, Rrp12,
Rrp15, Rrp1b, Rrp36, Rrp7a, Rrp8, Rrp9, Rrs1, Rsad1, Rsbn1, Rsbn1l, Rsf1, Rskr, Rsl1d1, Rsl24d1, Rsph1, Rsph10b, Rsph3a, Rsph3b, Rsph6a, Rsph9, Rspo4, Rspry1, Rsrc1, Rsrc2, Rsrp1,
Rsu1, Rtbdn, Rtca, Rtcb, Rtel1, Rtf1, Rtf2, Rtkn, Rtkn2, Rtl1, Rtl4, Rtl5, Rtl8b, Rtn1, Rtn2, Rtn3, Rtn4, Rtn4ip1, Rtraf, Rubcn, Rubcnl, Rufy1, Rufy2, Rundc1, Rundc3a,
Rundc3b, Runx1t1, Runx2, Runx3, Rusc1, Rusc2, Rusf1, Ruvbl1, Ruvbl2, Rwdd1, Rwdd2a, Rwdd2b, Rwdd3, Rwdd4a, Rxfp1, Rxra, Rxrb, Rxrg, Rxylt1, Rybp, Ryk, Ryr3, S100a1, S100a6, S100pbp,
S1pr1, Saal1, Sack1b, Sack1d, Sack1f, Sack1g, Sacm1l, Sacs, Sae1, Safb, Safb2, Sall2, Sall3, Sall4, Samd1, Samd11, Samd13, Samd14, Samd15, Samd3, Samd8, Samhd1, Samm50, Samtor, Sanbr,
Sap30, Sap30bp, Sar1b, Saraf, Sardh, Sarnp, Sars1, Sars2, Sart1, Sart3, Sash1, Sass6, Sat1, Sat2, Satb1, Satb2, Sav1, Saxo1, Saxo2, Saxo5, Saxo6, Saysd1, Sbds, Sbf1, Sbf2,
Sbk3, Sbno1, Sbp, Sbsn, Sbspon, Sc5d, Scaf1, Scaf11, Scaf4, Scaf8, Scai, Scamp3, Scamp5, Scand1, Scap, Scarb1, Sccpdh, Scd1, Scd3, Scfd1, Scg3, Scg5, Scgb3a1, Schip1, Scin,
Sclt1, Scmh1, Scml2, Scn11a, Scn1a, Scn2a, Scn3b, Scn7a, Scn8a, Scn9a, Scnm1, Scnn1g, Sco1, Sco2, Scoc, Scp2, Scpep1, Scrn1, Scrn2, Scrn3, Sct, Scube1, Scube2, Scube3, Scyl1,
Scyl2, Scyl3, Sdad1, Sdc1, Sdc2, Sdc3, Sdc4, Sdcbp, Sdccag8, Sde2, Sdf2, Sdf2l1, Sdf4, Sdha, Sdhaf2, Sdhaf3, Sdhaf4, Sdhb, Sdhd, Sdk1, Sdr39u1, Sdr42e1, Sds, Sec11a, Sec11c,
Sec14l1, Sec14l2, Sec14l4, Sec14l5, Sec16a, Sec16b, Sec22a, Sec22b, Sec22c, Sec23a, Sec23b, Sec23ip, Sec24a, Sec24b, Sec24c, Sec24d, Sec31a, Sec61a1, Sec61a2, Sec61b, Sec61g, Sec62, Sec63, Secisbp2, Secisbp2l,
Sectm1b, Seh1l, Sel1l, Sel1l3, Selenof, Selenoh, Selenoi, Selenok, Selenom, Selenoo, Selenop, Selenos, Selenot, Selenov, Selenow, Selp, Selplg, Sem1, Sema3a, Sema3b, Sema3c, Sema3d, Sema3e, Sema3f, Sema4a,
Sema4b, Sema4c, Sema4d, Sema4g, Sema5a, Sema6a, Sema6b, Sema6c, Sema6d, Semp2l1, Senp1, Senp2, Senp3, Senp5, Senp6, Senp7, Senp8, Sephs1, Sephs2, Sepsecs, Septin1, Septin10, Septin14, Septin2, Septin4,
Septin6, Septin7, Septin8, Septin9, Serac1, Serbp1, Serf1, Serf2, Sergef, Serhl, Serinc1, Serinc3, Serinc4, Serinc5, Serp1, Serp2, Serpina11, Serpina1f, Serpina6, Serpinb6a, Serpinb9c, Serpinc1, Serpine2, Serpini1, Sertad1,
Sertad2, Sertad3, Sesn1, Sesn3, Sestd1, Set, Setbp1, Setd1a, Setd1b, Setd2, Setd3, Setd5, Setd6, Setd7, Setdb2, Setmar, Setx, Sez6l2, Sf1, Sf3a1, Sf3a2, Sf3a3, Sf3b1, Sf3b2, Sf3b3
